Organism: Rattus norvegicus
Source: Gene Ontology annotations
Aspect: molecular function
Evidence codes: IBA biological aspect of ancestor; IEA electronic annotation; ISO sequence orthology; TAS traceable author statement

Genes annotated directly (2):
- Calca (calcitonin-related polypeptide alpha): enables, TAS PMID:11159039; IBA; IEA; ISO
- Calcb (calcitonin-related polypeptide, beta): enables, IBA

GO term: calcitonin receptor binding
Binding to a calcitonin receptor.
Identifier: GO:0031716
Parent terms: is a G protein-coupled receptor binding
